Organism: Sus scrofa
Source: Gene Ontology annotations
Aspect: biological process
Evidence codes: IEA electronic annotation; ISS sequence or structural similarity

Genes annotated directly (1):
- FUT1 (fucosyltransferase 1 (H blood group)): involved in, IEA; ISS

Genes annotated directly: involved in, IEA (8):
- CSF1R (colony stimulating factor 1 receptor)
- GSX2 (GS homeobox 2)
- KIF14 (kinesin family member 14)
- LRRK2 (leucine rich repeat kinase 2)
- SALL1 (spalt like transcription factor 1)
- SALL3 (spalt like transcription factor 3)
- SEMA3A (semaphorin 3A)
- SLIT2 (slit guidance ligand 2)

Further genes annotated to more specific terms (5):
ERBB4, WNT5A, ROBO2, ROBO1, OGDH

GO term: olfactory bulb development
The progression of the olfactory bulb over time from its initial formation until its mature state. The olfactory bulb coordinates neuronal signaling involved in the perception of smell. It receives input from the sensory neurons and outputs to the olfactory cortex.
Identifier: GO:0021772
Parent terms: is a animal gross anatomical part developmental process; part of olfactory lobe development
Child terms with annotated genes: olfactory bulb interneuron differentiation (5); tangential migration from the subventricular zone to the olfactory bulb (4); olfactory bulb mitral cell layer development (1)
